uterus
Homo sapiens, Enrichr library Tissue Protein Expression from ProteomicsDB

Set type: proteins with high abundance in a cell line or tissue by mass spectrometry
Resource: https://www.proteomicsdb.org/

Genes (301):
ABCB1 ABCB5 ACAN ADAR ADGRA2 ADNP ADPRH AFAP1 AGAP3 AGL AIFM3 AKAP11 AKAP13 AKAP8 AKNAD1 ANK3 ANKRD24 AOX1 AP3D1 APBA1 ARFGAP2 ARFGEF1 ARFGEF2 ARHGAP4 ARHGAP45
ARHGAP5 ARHGEF11 ARHGEF12 ARHGEF25 ATG16L1 ATM ATP2A3 ATP8B3 ATXN1 BARD1 BAZ1B BAZ2A BBS2 BBS7 BCAR1 BCL2L13 BCL9L BIRC6 BOD1L1 CADPS2 CALCOCO1 CARMIL1 CASKIN2 CC2D1B CCDC8
CCDC88A CCHCR1 CDC42BPA CENPE CEP112 CEP290 CEP350 CHD2 CHD3 CHIT1 CIC CIT CKM CKMT2 CLASP1 COG1 COL4A5 COL5A2 CPSF1 CPSF3 CTR9 CTU2 CUL7 DCLK1 DDX24
DDX59 DHX16 DHX29 DIAPH2 DIDO1 DIP2B DIP2C DNAAF1 DNAH5 DNAH7 DNAJB12 DOCK7 DTNA DYNC2H1 EBNA1BP2 EGLN1 EHBP1L1 ELP1 ELP2 ELP4 EPB41L1 EPB42 ERCC3 EVI5L EXOC6
FAM120B FAM120C FLG FLG2 FLOT2 FREM2 FRMPD4 FSCB FSIP2 FZD7 GABPB2 GAK GCC2 GFM2 GOLGA1 GOLGB1 GRN GTF3C5 GTPBP6 HDAC7 HEATR5A HIP1R HIRIP3 HOMER3 IGSF10
IKBKG INPPL1 INTS3 IREB2 ITGA4 ITGAX ITGB4 ITPKB IWS1 KANK1 KBTBD6 KIF1B KIF3A LAMC2 LIG3 LMF2 LPIN1 LRRIQ1 MALT1 MAP2 MASP2 MDN1 MED23 MED24 MIB2
MORF4L2 MTHFR MTRR MUC16 MYO1G NAA35 NAIP NBN NCF1 NCK2 NCOA5 NCOR2 NEB NEXN NFATC4 NLRX1 NMNAT3 NOP2 NSD1 NSMAF NSMCE3 NUDT10 ORC3 OSBPL10 OSBPL11
OTOA PCDH1 PDE5A PDGFRA PHC2 PHF2 PHIP PHKB PIK3CG PIK3R4 PKD2 PKHD1L1 PLCL1 PNN PNPLA6 POP1 PPP1R37 PPP6R2 PPP6R3 PRC1 PREX1 PRMT6 PRRC2A PRRC2C PTK2
PTK2B PTPRJ PTPRK RAB3GAP1 RAD54L2 RALGAPB RANBP6 RAPGEF1 RBM15B RECK REL RFC1 RHAG RICTOR RNF31 RPS6KA4 RPTN RPTOR RRP15 RTF1 RYR3 SAFB2 SAMD9 SARDH SBF1
SCRIB SEC14L1 SEPTIN4 SH3KBP1 SIPA1 SLC10A3 SLC4A2 SLC5A10 SMARCC1 SMC2 SMC4 SMG1 SOS1 SPG11 SPTB SPTBN5 SRBD1 STAB1 STAT4 STRN SUN1 SYMPK SYNE2 SYNJ2 SYTL4
TACC2 TAF7 TAFAZZIN TBCK TCF7L2 TCIRG1 TECPR1 TELO2 TEP1 THAP12 TJAP1 TJP3 TLNRD1 TLR2 TMEM87A TMF1 TOGARAM2 TOP1 TOP3B TRAF6 TRAPPC10 TRAPPC12 TRIM24 TRIO TRIP12
TRRAP TSC1 TSR1 UBN1 UBR2 UBR5 UBTF UHRF2 UNK VARS2 VIRMA VRK3 VSIR WDFY3 WDR11 WDR37 WDR44 WDR91 WTAP YLPM1 ZBTB10 ZC3HC1 ZFYVE1 ZHX2 ZNF638
ZNF880
